GO term: hydrogen peroxide metabolic process
Species: Saccharomyces cerevisiae S288C
Database: Gene Ontology annotations
Description: The chemical reactions and pathways involving hydrogen peroxide (H2O2), a potentially harmful byproduct of aerobic cellular respiration which can cause damage to DNA.
Identifier: GO:0042743
Synonyms: H2O2 metabolic process; hydrogen peroxide metabolism
Parent terms: is a reactive oxygen species metabolic process
Child terms with annotated genes: hydrogen peroxide catabolic process (6)
Aspect: biological process
Evidence codes: IGI genetic interaction; IMP mutant phenotype

Genes annotated directly (1):
- LPD1 (dihydrolipoyl dehydrogenase): involved in, IGI with BNA6 PMID:17110466; IGI with NPT1 PMID:17110466; IMP PMID:17110466

Further genes annotated to more specific terms (6):
AHP1, CCP1, CTA1, CTT1, TSA1, TSA2
